chemical compound accumulation: increased (N(8)-acetylspermidine)
Saccharomyces cerevisiae S288C, Saccharomyces Genome Database phenotype annotations

Parent terms: is a chemical compound accumulation: increased

Genes whose perturbation gives this phenotype (1):
- PEX3 (Pex3p): null, classical genetics, log2 ratio of pex3/WT > 0.2 PMID:41612055
